positive regulation of stress-activated MAPK cascade
Canis lupus familiaris, Gene Ontology annotations

Any process that activates or increases the frequency, rate or extent of signal transduction mediated by the stress-activated MAPK cascade.

Identifier: GO:0032874
Synonyms: positive regulation of p38 MAPK signaling; positive regulation of p38 MAPK signalling; positive regulation of stress-activated MAPK signaling pathway; positive regulation of stress-activated MAPK signalling pathway; positive regulation of stress-activated MAPKKK cascade; positive regulation of stress-activated MAPKKK signaling pathway
Parent terms: is a regulation of stress-activated MAPK cascade; is a positive regulation of MAPK cascade; is a positive regulation of stress-activated protein kinase signaling cascade
Regulates: positively regulates stress-activated MAPK cascade
Aspect: biological process
Evidence codes: IBA biological aspect of ancestor; IEA electronic annotation

Genes annotated directly (1):
- KLHDC10 (kelch domain containing 10): involved in, IBA; IEA

Genes annotated directly: involved in, IEA (7):
IL26, INAVA, PDCD10, SEMA4C, STK25, TAOK2, TGFB2
